# U2904

Organism: Homo sapiens
Source: Harmonizome dataset DepMap CRISPR Gene Dependency
Set type: cell line
Association: gene-cell line associations by sensitivity of cell line to gene knockdown
Measurement: relative cell proliferation

Diffuse Large B-Cell Lymphoma, NOS cell line (Cancer Dependency Map)

Genes (1504):
CLEC3A, FILIP1L, LYN, MANBA, STK17B, ICAM4, LMF2, ZNF260, PIGG, FAM8A1, SCML2, NETO2, F13B, MBNL3, EMP3, FAM184A, KLHL6, AP1AR, ZMYND12, CTSD, ST8SIA4, FAM9A, TMEM185A, C9, PHKA1,
TMEM156, OFD1, WAS, LZTS1, SLC16A9, UGT3A1, GUF1, ADAM22, UBTD2, R3HCC1L, NCK1, APOH, LIX1, NR0B1, ZNF671, LZTFL1, TMEM9B, MGAT5, CBLL2, TIMM10B, TIA1, FREM3, DNAJC5B, IKZF2, ISM2,
FGF20, TSPYL1, TSLP, SPATA4, GPR18, TMEM161B, EFCAB7, SOAT1, PBDC1, BTN3A3, C14orf39, CA5B, STIM2, ATXN7, CPEB2, CDC34, PBK, STAP2, KDM6A, HPGD, FTO, CACUL1, TMEM102, SULT1E1, ZSCAN32,
CCDC178, ZNF816, RTN4, HDIP1, METTL21A, ZNF608, NLRP11, CDC37L1, PHF20L1, A2M, MTAP, FAXDC2, ORM2, CILK1, OR52A1, OPTC, SERPINB3, OR5M11, ZNF329, TEX11, AKR1C4, SMIM15, WRNIP1, SPAG16, ZNF491,
ANKRD37, SLC46A3, CLMB, SLC30A4, PDZRN4, PROP1, KLRC4, OTOR, NXT2, CD55, ADM, SMPX, METTL2A, GORAB, TGFBR3L, ALDH1B1, GPR135, RUNDC3B, MAS1L, PHLPP1, SLC22A13, TNRC6A, PANK2, CDH8, QPCT,
RSRC1, VLDLR, HELB, OR1L4, SERPINB7, FAM169A, USP11, TTN, KIAA0586, SYK, UBN2, AFM, PEX7, SPMIP3, CSGALNACT1, CTSC, LGALS8, CD79B, PRRT2, LEPR, CDKL2, GUCA1C, TEKT1, TMPO, ADGRL2,
ZNF766, OLFM3, SELENON, HOXD10, RAB3A, DCBLD1, ZNF26, PHKB, ANO6, ZNF566, CD19, FGD6, AHI1, HOMER1, BANK1, CCPG1, PAXX, CRTAM, ADAM9, CNOT6, ZNF579, TMEM260, BAAT, MMP7, PSEN1,
ZNF280C, KAT2B, EPB41L1, BAG3, GADD45A, ATP6V0E2, AFF3, M6PR, BPNT2, C7orf33, WSB1, BCL2L11, CLEC1B, H2BC7, FOXN3, OR6Y1, RHOBTB3, GLS2, STRBP, VAPB, NR3C1, ATP8A1, SLC28A3, ATG2B, MME,
PNPLA7, FOXJ3, ECI1, SLC27A2, FHIT, STPG1, ABCA12, OCIAD2, TTLL1, EHD1, FAM76B, TAS2R20, DBNDD1, SYNGR2, ZSWIM1, CRACR2B, RASGRP1, HMGCL, UACA, SYPL1, CLINT1, S100PBP, ZUP1, FGG, ARHGAP45,
CHM, ZNF354B, OR6C74, ZNF841, RAB23, TMEM117, SEC14L3, CEACAM1, GLB1, SOWAHA, GPATCH2L, GULP1, NRCAM, RHOH, LRP1B, TGFB1, ADI1, SHOX2, CLRN1, EPM2AIP1, TAS2R43, CREG1, STK17A, OR5H2, RGS2,
SFT2D2, AGPAT4, SETD3, ANGPTL4, IDH1, ZNF107, LRRC70, ZNF44, TAS2R30, ATXN7L3B, TRIM3, RRP8, HOMER3, CYB5R2, OR2M4, LAMC1, FAM111B, HAT1, IL17RD, REXO5, SZRD1, DNAJC12, CHCHD10, NEK4, NIPAL1,
TMEM268, ANKRD22, SFMBT1, SLCO1B1, OR5M3, DYNC2LI1, STIM1, SNX25, PRCD, CFAP44, BCLAF3, KIF16B, PTPRT, SH2D3A, CNTN1, OR1J1, UCP1, SDC2, PTPN12, BBS5, NOAZFP, PDCD2L, PNOC, VSIR, TMEM231,
ERCC6L2, ARID5B, ADAMTS4, ANGPT2, LUZP2, NHLRC3, PIK3R1, CEP170, CIMIP1, IFT70B, TAS2R9, NPC1L1, CLPSL1, TMEM158, GALNT4, GPLD1, PLD5, OSBPL6, DPY19L3, KIF13B, IFT57, GLIPR1, CC2D2B, TNFRSF17, CAST,
PYCR2, SHARPIN, ZNF174, LPGAT1, OR4F6, BCL2L13, GCSAM, ZNF337, FAR1, SLC22A2, UGGT2, CLCN5, TMEM178B, SLC37A3, SAG, NEXN, C16orf96, UBE2E1, DNAH12, WDR17, NLN, TMED5, AMTN, MKLN1, ZNF814,
CIB2, OPALIN, TAFA4, RNASET2, HPF1, ZNF83, MAST1, SLC10A3, ENTPD4, BACH2, RAB12, ZNF570, SYDE2, OR5W2, PDPN, KCNJ16, PON2, IRF2BP1, WDR19, CNDP2, OR6C65, KLHL28, PIK3CD, PER3, SEC22A,
DFFB, STK35, FZD6, CYP2J2, HSPA6, CATIP, NUCKS1, GLYATL3, HERPUD2, SAR1B, SRGAP1, OR8B3, IYD, ZNF772, NOCT, RBM41, TMX1, ANKRD30B, DSG1, ALKBH6, NLRP4, MAPK13, FSBP, SPTA1, LYSMD2,
ZSCAN23, LY86, ATP6V0A2, IL18, PRDX6, TMEM254, CPS1, C18orf54, EBF1, CLEC4G, JPT1, PRDM5, ARPC1A, KRT37, TSNAX, PIP4P1, LY96, RASA1, FBXO36, CCL4, ZBED11, SPNS3, RNF207, LATS2, PNMA1,
METTL27, MTMR12, ALG12, TBCEL, PTRHD1, FOXK2, CLPS, FBXO47, ADAMTS16, ZNF48, OR11A1, NECTIN2, CFAP52, HIF1A, LNX1, AK9, ERC2, C2CD3, RPS27L, FAM162A, CAPS2, RALGPS1, SDF2L1, CIC, SCN3A,
ZNF776, ARL6IP6, ZNF599, TRMO, RIPPLY3, OPRD1, PPL, TMEM140, WIF1, UNC13D, RAPH1, TLL2, DNM3, DNAH10, KLHL9, MKKS, AZIN1, MPG, EEIG1, ZSCAN18, FAM131A, CLNK, SPATA16, ME1, EMD,
BACE1, RPS6KA3, CD200R1L, CCL3, XCL2, CERK, PHF20, ZNG1A, HACD3, IZUMO1, STPG2, BLOC1S3, ASB3, DEFB125, NDFIP2, C12orf42, SLC5A3, BLTP3A, OR52I1, ZP4, DCST2, NID1, UBE2Q2, SURF2, TRIM24,
CBX4, TAFA2, ZNRF2, GMCL1, KCNG4, TP53INP1, PKLR, TMEM196, S100A5, GSAP, ZBTB24, RDH10, SLC19A2, INSIG1, MACROH2A1, GALNT13, EVI2A, FAIM, IRF2, CPNE3, CSNK2A1, TMEM151A, FBXW5, MAML3, PLEKHG7,
CDC42EP1, CCNY, NSD1, OR2A14, ACMSD, TAFA1, ACTN4, TSSK1B, STRN4, PRDX3, WDR20, FDXACB1, OR5M10, CASP1, ASXL3, NHSL3, ZGRF1, RHOBTB2, RTN2, DUSP8, TAS2R5, ITGA1, ZNF367, METTL9, KCNH8,
USP6, FGFBP1, VWA3A, CARD16, CCDC112, FER1L6, BCAP29, TRANK1, PARPBP, SLC39A9, MYO1F, CCDC24, CNIH1, PIK3AP1, SLC19A3, ZBTB18, CTBS, POU2AF1, SELENOM, PKDREJ, TARBP1, MAML2, BRD1, CLK1, TBC1D5,
PRKAR2A, CCDC184, AKR7A2, KCNJ13, SH3GLB1, DEFB128, FBXO46, UBN1, KLHDC3, SLC8B1, SPARCL1, SYT1, C11orf65, RSRP1, SBSN, KBTBD6, MAIP1, PAN3, FBXO43, SERPINB10, DEFB110, CLDN10, CLCN1, H4C3, ELFN2,
HGFAC, SLC35E2B, PAX5, HEXD, GALNTL6, AHDC1, RAB24, MNS1, KLHDC9, OR5T3, DESI2, TWF2, OR5M8, MINPP1, PHLPP2, SLFN12L, NEK10, OPRL1, NDUFA7, ARPP21, KMT2C, SAXO1, MUC22, CCDC28B, GLUD1,
TOGARAM1, UBE2R2, SLFN13, H1-3, PTPRM, TAS2R4, PLEKHH2, RALB, SCARB2, LINS1, PDXK, OR52W1, AKR1D1, ADAD2, GPR87, RABGAP1, MANBAL, POPDC2, DRAM2, HACL1, NEDD4, FBXL20, DEFB134, PIGM, CLEC2D,
LRP8, MAMLD1, LRRC4, GLIS2, PARP14, CCNJ, SWSAP1, PLD6, HEATR6, ADRA1B, KIF13A, MFSD8, SCN7A, PTBP3, SAV1, C2orf76, DBP, TREX2, MCTP2, NOL3, P2RY12, GREM2, RAP2B, FBXW4, WDR44,
TMEM243, ZNF780B, FYB1, FBXL15, TCEA2, MPP2, TXK, SRD5A1, TSLIG3C, GPSM2, NEFM, LDLRAP1, CAMK2D, ZNF92, CEP20, RS1, NPM3, S1PR4, CHMP4C, THUMPD3, NFKBIZ, OR2C3, SPINK4, KCNQ5, OR2L5,
OR8G5, ZNF714, TAC3, CIMIP2A, ROCK1, WASHC2A, CHN1, GP1BA, HYI, STX17, ETFRF1, OR7E24, IL36A, RMDN1, CCDC110, TNN, LRRC28, MITD1, COMMD6, TMED7, CEP78, TMEM244, TNNI3K, OR5H14, DUSP19,
CNTLN, GALE, MATN1, CCNP, RANBP9, GARIN6, TANC2, MTMR10, CA6, AGBL1, HLA-DPA1, WASHC3, NT5C2, KCTD5, SERINC3, PIM2, CCDC33, PLEKHJ1, DNAAF9, SYNE4, BTK, ZBTB8A, CHD6, FNIP2, MAN2B1,
LIME1, SIRT7, CCDC30, KCNH5, ICOS, STT3B, GTF2A1L, MLH3, TIGD4, DEPDC1, ABCG4, EBAG9, WDR47, PPP1R21, GRPEL2, OR2T27, KIF1B, CCT6B, TATDN1, CXorf65, CHRNE, UBE4B, DLEC1, CCDC97, ELOVL5,
NIPAL2, TMEM123, RAB8B, TRPC1, RAB21, VWA5B2, TCEAL2, UFSP1, CREB3L4, TMEM175, LACTB2, FGF2, GPAM, PIMREG, ST6GALNAC2, OR8K5, CITED2, PHKA2, TBX5, RABGAP1L, IL13, MRI1, PTPRO, GPX7, UTS2B,
EEF1AKMT2, ZBTB21, GORASP1, DYRK4, RALA, IPO8, GNB4, KIF21A, KRTAP1-1, IFNA1, SNAP25, LAYN, TTC21B, RADIL, RAB5IF, SCOC, DAZL, SPAST, N4BP2L1, SUMO1, CD8A, ITGA9, KDM5C, MCCC2, PHACTR2,
NPNT, REC8, ZPLD1, FAXC, OR5D18, EFHB, HBP1, ZBTB37, SEMA3F, LUM, CD47, SERPINB5, NAP1L3, ZNF675, CRYAA, PIF1, TKFC, OR8K1, OR10A2, XIRP2, DEFB112, MTERF2, RWDD1, TAS2R50, STX2,
MACROD2, TRIM9, PTPRD, FAM185A, MEMO1, TRAFD1, CCDC160, MSI2, CASP2, OSBP2, IL17RB, MAGED2, CLGN, OR51V1, KAT14, ATP10D, AP1G2, HLA-F, NDST3, ABHD13, POFUT4, TNFRSF10A, APIP, PRRC2C, ZNF253,
NUDT7, HOXA4, DNAJC25, RAB4B, MAG, TNK1, ZDHHC23, OR2H2, ADD3, SORT1, GID8, ATP5MK, ARFGEF1, MBLAC1, SELENOK, ZNF436, FAM111A, H2BC18, MIER3, CAPNS1, ACADSB, ING1, CCDC126, TRIM77, ANKRD30A,
PDE7A, ZNF557, ARF5, SH3PXD2A, OPN1SW, TLR3, THRSP, ABRAXAS1, KDM7A, ADAMTS3, OR10W1, RBMS1, CGRRF1, SUCLA2, BBOF1, CPVL, CHST8, SPHK1, CLEC4E, ARHGAP27, BCO2, RHOF, CLDN19, FAM174A, NDUFS6,
MYSM1, SLC25A42, PRKCE, OR2J3, BHLHE41, CENPF, KCNJ1, TRIB3, PCED1B, CAPRIN1, NME9, LRRD1, TTC33, SLC61A1, FAM86B2, MAGEB18, NHERF1, TRIM45, TSR3, TRIM46, LPAR6, DCTPP1, KCTD2, DPYD, ACSS1,
FABP12, ZNF69, STK16, IL36B, NAAA, GATD3, EML4, ZNF282, GAA, BMP2K, CCR2, PGGHG, MTFP1, PABPN1L, RBM24, CAPN12, ZNF214, SPATA2L, SYNGR1, UTRN, YWHAB, OR6C4, TRMT61B, CCDC181, PGCKA1,
ERMAP, GRIA4, CEBPB, PPP1R16B, AGTR1, PRICKLE2, HSDL2, TFDP2, MIMS2, PLCE1, SERINC5, ABHD5, DNAJC10, TMEM256, CST11, SPNS2, LZTS2, IL21, MRC1, OR4K15, SLC2A12, COTL1, APCS, H3C7, OPN1LW,
CCNA1, ZPBP2, TTC17, SAYSD1, ASZ1, SDF4, MYB, CDCA7, FCSK, TMEM170A, TTLL7, SLFN12, JKAMP, LPO, TMPRSS5, DESI1, ERICH6, PTGR1, ANKRD13A, FN3K, MT1HL1, CATSPER1, ATP13A5, FRK, ZNF737,
PSME2, PHAF1, OR2T2, SNCAIP, SVBP, TEX35, STAG3, ICMT, HPGDS, BMP1, SMURF1, TTC13, POLE4, ITGB8, ZNF181, JRKL, SECISBP2L, SSMEM1, CREB5, CD40LG, SERPINF1, UBR3, CDC42EP4, TPMT, IFI44,
CABLES2, OR2T6, DNAH7, ZMYM1, IGFBP3, CCDC39, TBC1D22B, LRP5, SLC33A2, KLHL15, GIMAP7, WDR83OS, FAM194C, CD6, CCNF, UBASH3B, SDK1, CCDC62, GRIN3A, ZNF708, STK32A, CACYBP, VGLL1, TMF1, TNFSF4,
PCSK7, GMNC, IFIT3, ALDH5A1, HPCA, UBE2Q1, DENND1A, SETX, NUDT15, PPM1D, TEKT2, BLNK, PATE2, ETFB, GPR161, UVSSA, SULT6B1, PRR7, TGFBR1, H2BC17, HTN1, PGAM5, CABCOCO1, CKS2, ZSCAN21,
TMEM200A, PCGF6, TTC9C, TPSD1, KPNA4, UBE3C, ALKBH2, NOTCH3, ENPP2, NQO1, SIX1, DGUOK, P2RY13, ZNF572, ZBTB43, PCYT2, METTL23, CD226, FOXS1, H1-1, S100Z, ATG4D, DKK1, CCDC71L, GCFC2,
EML6, CLCC1, NOSTRIN, TUBA3C, UPRT, SAMHD1, CT47B1, DSG3, SEC61A2, SRSF12, CD1E, DYRK1A, NAGPA, GUCA2A, RUNX2, ZNF560, TAS2R46, RDH14, ZKSCAN3, ABL1, MYL7, GPR88, PRAM1, H4C7, PKHD1L1,
SLC39A8, KITLG, PTH2R, ZNF770, H2BC1, C11orf42, ZNF281, PON1, FNBP1L, ACTR3C, PPP1R14C, PAQR8, VPREB1, ASCL4, MAPRE3, UBALD2, RAI14, SNX19, STK33, LAMTOR1, PCYOX1, CD81, CHML, CBFB, WDR54,
CYLC2, BRMS1, ANKRD24, PTCD2, ZNF25, HM13, FAM199X, SLC10A1, POLM, CPOX, ZFPL1, TCF3, LETM2, SNX21, RNF166, SH3GL1, NTS, GMPR2, MTHFS, SLC5A1, WDR91, FH, BRI3BP, PIWIL1, UCHL3,
MT1X, SAMD11, DBX2, EPPIN, TNIK, PHLDA1, POLQ, ATRX, TRIM31, DIRAS2, DYNLRB2, UCK1, EEF1D, TBXA2R, MARCHF10, TRIP11, LANCL3, TMEM100, SLF2, ERCC4, ZNF358, ELK4, CHST4, GSPT2, EDEM2,
WIPF2, CORO6, ARRDC5, KAT7, CLEC12A, CHTF18, NDUFA3, SPATA31A1, OR2C1, TMIGD1, SPAM1, VEZF1, KLHL32, KDM6B, GNRH2, TMEM131L, CRYGD, TAP2, MTX3, ARAP2, IGFBP6, MYO3A, MGMT, C1orf146, GPATCH2,
ZMYND8, C9orf40, PKIB, SLC48A1, ZEB2, ADGRA3, DYNC2H1, REXO1, EXOC3L4, CARD18, REEP1, CD82, CHRNA1, TMEM185B, PLA1A, ST6GALNAC1, HOXB5, STKLD1, DNAI4, DCAF4, H4C5, B4GALT3, TMEM225, EFCAB11, SMPDL3B,
IQCF5, NKG7, TRIP10, APBB2, ZCCHC17, DOCK6, MTHFD1L, TMEM50B, ABCA7, NPHS2, RORC, FBXW12, NOG, GCSH, UBXN4, PTPN3, SLC22A1, SHC3, TIMMDC1, GKN1, DAOA, ZNF486, TPK1, MAGED1, OR4K1,
TAS2R8, DYRK1B, CCDC34, APOL5, FKBP11, RALGAPA2, PIAS4, SGCE, GOPC, HNRNPUL2, VPREB3, AFF4, APBB1, H1-2, XRCC4, DUOX1, SNAP29, POLE3, SEMA3E, HINT3, GNS, RNF2, MGAT2, UBL7, IBTK,
ZC3H7A, LMNTD1, LIPH, ZNF71, CDCP1, MAGEB17, ENPP6, SMAD7, RFX3, DGKB, OR4K2, SLC6A2, ANKHD1, TMED4, ZNF768, CDC42SE2, SKIC3, F9, NFKBIA, SFXN1, NUDT16L1, SLC12A9, PALM3, SMIM13, SLC25A11,
CPNE5, ANXA8L1, ROCK2, GUCY1A1, L3MBTL4, OR5K4, SI, E2F5, ACD, WASHC2C, SERHL2, C1orf53, ADAM7, POLR1D, POU2F1, FAM168B, KRT7, OR5H6, NPY, SLC20A1, TRIM61, PRKD2, KRTAP9-6, TMEM178A, NFATC2IP,
CHIC2, CD209, FBXO28, FHL1, MKRN1, SULT1C2, C12orf60, RTP3, FAM171B, CACNA2D1, KANSL1L, ZXDC, PNPLA4, MAGEF1, DUS4L, HLA-C, DPRX, TBC1D9B, FHDC1, PEDS1, CPNE6, SLC5A5, EDNRB, ZNF787, BBC3,
FUZ, ZNF143, KPNA5, NPL, RBM34, CXorf38, OCA2, CUBN, CALM2, RALBP1, KLHDC4, ZNF175, FDX1, PTX4, OVCA2, FAM43A, NDUFA12, ZNF93, SAXO6, CD320, TMIGD3, EMC9, FEM1C, ZIM3, ERLIN1,
C10orf88, ERVFRD-1, DCAF8, OR2W3, SPIN4, MLIP, HRK, ABCB10, LUC7L2, ZNF418, RBM12, HTATIP2, TOMM5, DUOXA2, SAAL1, RAD18, CDX4, MS4A3, CFAP47, ENTHD1, PARP15, TRIM60, SNAPIN, NDP, SEPTIN6,
PITPNA, MTURN, GIPR, PAQR9, SACK1G, CCL8, CYFIP1, OR5T2, ZNF10, EEIG2, ALLC, DPM2, CMTM6, FCGR2A, C20orf144, C10orf90, TMEM163, KLHL27, CXCL16, LSM14B, SEC22C, OR13C9, ELF2, TBC1D10C, OR6C6,
SDHAF1, MEF2D, RADX, RUNX1, ZBTB33, REEP5, SP1, STK4, CAPZA2, LMCD1, SERPINA12, SGTB, PDZD9, ZNF320, SMPD1, REEP2, SIGMAR1, NBEA, SPIC, SPSB1, PSPC1, MIA3, TRAPPC3L, LMBRD1, KMT2B,
GOLGA6B, H1-4, FGB, C12orf56

Link: https://depmap.org/portal/cell_line/ACH-001677
